Organism: Homo sapiens
Source: miEAA, GO Annotations indirect mature

microRNAs (2):
hsa-miR-193b-3p, hsa-miR-615-3p

microRNA set: spermine transmembrane transport (GO:1903710)
